Organism: Danio rerio
Source: FishEnrichr library Anatomy GeneRIF
Set type: genes linked to the term through PubMed papers that mention both

Genes (100):
dyrk1b, ctnnb1, bcl6aa, asic4b, ehd1b, nkx2.7, tbx1, ephb4a, rock2a, col12a1a, fgf24, wwtr1, kcnn1b, itga5, prom1b, bhlhe22, rab8a, foxc1a, gfap, lama1, opn5, foxc1b, nocta, fgf8a, foxi1,
b3glcta, prdm1a, irx1a, tet2, cryaa, p4ha2, gdf6a, gcm2, cyp26b1, zic2a, l1camb, asic4a, her4.2, wnt11, cntn1a, nr2e1, cc2d2a, inaa, pax6b, fgf19, celsr3, atp2b1a, anln, cdh1, ahr2,
sox4a, lum, isl1a, wnt4, p2rx4a, hsf4, kera, yap1, alcama, fgfrl1b, sp7, ihha, frzb, sox9b, crb1, ddx39ab, ehd3, ltbp3, fgfrl1a, dnmt1, npas4l, ihhb, nr2e3, sox11b, jupa,
cd36, smarca4a, 192346, fgf20a, tp53, pax1b, guca1c, hps5, myh7, vgll2a, mdka, asic2, prrx1b, irx7, noctb, dzip1l, pikfyve, fn1a, cftr, uhrf1, clrn1, pak2a, fgfr1a, itga8, tet3

Gene list: head
